Signature: Lung_Coldren06_305genes
Species: Homo sapiens
Database: GeneSigDB
Description: Table S2:  Transcripts increased in gefitinib-sensitive compared to gefitinib-resistant NSCLC cell lines (Genes listed on this table all meet the stringent criteria (p < 0.001) for differential expression ) Genes listed on this table all meet the stringent criteria (p < 0.001) for differential expression 
Tissue: Lung
Study organism: Human
Platform: Affymetrix human genome U133 (HG-U133A and HG-133B)
Source paper: PMID 16877703, TableS21

Genes (228):
AC005083.1, AC217773.1, ACP3, ADAM28, ADGRF1, ADK, AGR2, AIG1, AKTIP, ANKRD22, ANXA9, AP1M2, ARAP2, ARFGEF3, ARHGDIB, ATP2C2, ATP5IF1, B3GNT3, BICDL2, BIK, BLNK, BSPRY, C1orf116, C1orf21, C6orf132,
CAB39, CAPN8, CAPS, CCDC149, CCDC57, CCNG2, CDC42, CDC50B, CDH1, CDH3, CDS1, CENPU, CGN, CLDN4, CLDN7, CLDN9, CNKSR1, COBLL1, COMT, COX19, CRACDL, CRYBG1, CRYBG2, CST6, CYP2J2,
DAPP1, DDR1, DOK7, DST, EHF, ELF3, ELMO3, EMB, ENDOD1, ENPP4, ENPP5, EPHA1, EPPK1, EPS8L1, EPS8L2, ERBB3, ERP27, ESRP2, EXPH5, FAM110A, FAM171B, FAM3C, FGD4, FGFBP1, FOXA1,
FRMD4B, FXYD3, GAB1, GALNT3, GCA, GCNT2, GNAS, GPR160, GPR87, GRAMD1C, GRHL1, GRHL2, GRHL3, GUCY1B1, GUK1, HMGCL, HS3ST1, HSD17B7, IKZF2, IRF6, ITGB6, KALRN, KCNMB4, KDF1, KIAA0040,
KLC3, KLK6, KRT15, KRT19, LAD1, LAMC2, LEMD1, LGALS9, LIMA1, LIPH, LMO7, LNX1, LRATD2, LRG1, LRRK1, LSR, MACC1, MAL2, MAPK13, MARVELD3, MBOAT1, MFSD6, MPP7, MPZL2, MPZL3,
MROH1, MST1R, MYH14, MYO1D, MYO6, NECTIN4, NHSL3, NPNT, OCLN, OVOL1, OVOL2, PDE5A, PEG10, PIK3IP1, PITPNM3, PLEKHA7, PLEKHF2, PPL, PRKCD, PRR15L, PRRG2, PRRG4, PRSS22, PRSS8, PSD4,
PTK6, QSOX1, RAB11FIP4, RAB25, RAB38, RAP2B, RASEF, RASGEF1B, RBM47, REPS2, RHOD, RIPK4, RNF114, RNF141, S100A14, S100A16, SCAMP2, SCEL, SERPINB5, SESTD1, SH3BGRL2, SH3YL1, SLC1A1, SLC2A12, SLC35A3,
SLC44A3, SMAGP, SMIM5, SMPDL3B, SPATA20, SPINK2, SPINT1, SPOPL, SPTLC3, SRCAP, SRPX2, ST14, STAP2, STARD10, STK39, SVIL, SYNE4, SYTL1, SYTL5, TACSTD2, TBC1D8B, TC2N, TJP2, TJP3, TMC4,
TMC5, TMEM123, TMEM125, TMEM40, TMEM45B, TMEM54, TMPRSS4, TSPAN1, TTC22, UNC13D, USP44, VAMP8, VAV3, VMA22, WDFY1, WEE1, WFDC3, WLS, ZDHHC21, ZIK1, ZMYM6, ZNF43, ZNF468, ZNF506, ZNF600,
ZNF649, ZNF681, ZNF91
